THAP7 (THAP domain containing 7)
Homo sapiens, ChEA3 tissue library, upper GI

Content: genes co-expressed with the factor in samples of this tissue

Co-expressed genes (300):
C19orf18, RP3-486D24.1, KATNBL1P6, RP11-229A12.2, DNAAF1, TMEM174, DNAH7, HSPE1P25, NPM1P52, RP11-175P19.2, TMEM190, RP11-481N16.1, CIB4, ANKRD66, ZNF859P, LRRIQ1, RSPH10B, PTRH1, AC026348.1, RP11-474D14.2, ELOBP2, RPSAP9, DRC12, BEST4, ADGB,
RP11-21M7.2, MINDY4, ZBBX, USP50, NEK5, CD164L2, MORF4, ELOCP3, RP11-56H16.1, ARMC3, RPL19P18, AC090960.1, AKAP9, RP11-347H15.5, DUSP16, PDCL3P4, RPH3AL, MSS51, DNAH10, AGR3, CFAP47, CCDC17, PSENEN, DNAI1, RP1,
RP11-175B9.2, B3GNT9, LRRC71, CFAP91, AADAC, RP11-254B13.4, GOLGA8Q, FAM47E, HYDIN, FRAT1, SLC16A6P1, EPB41L4B, RFX3, NKIRAS2, DPY30, KIF27, TRIM34, RP11-74C1.2, RP11-340E6.1, RP3-406A7.3, UQCRBP1, EFHC1, IMMP1LP1, RPL29P2, DLEC1,
BTN3A3, TTC23L, PRSS30P, MAT1A, DRC3, CXADRP3, RUFY2, LDLRAD1, RGS22, TMEM231, RHOQP1, DYNC2H1, UBE2F-SCLY, CDHR3, RPL18P11, CCDC162P, RFX2, CES1, POLB, STYXL2, LKAAEAR1, RP11-569D9.5, ASXL2, RP11-570G20.1, NME5,
CIMAP1B, MOK, SMTNL2, MTND1P8, VWA2, DNAH9, FXYD3, CAPS, CH17-125A10.1, MUSK, CFAP44, DTHD1, SMARCE1P6, LRRC39, HSF2BP, CDHR4, CFAP100, CLN8, HAPLN4, SPAG6, INHBE, WDR88, LRRC10B, B4GALT7, RP11-139K1.2,
DIO1, DMBT1L1, CFAP210, NPAT, CCDC78, FGD5, RPL21P131, MED22, MSTO2P, LASP1NB, TRPC3, DNAI4, POU5F1B, KLHL12, DYNLT1, ACTG1P14, ANKRD54, CLEC18A, RP11-608O8.2, CES4A, CCDC38, RTL8C, CFAP70, RAD51AP2, P4HTM,
ZNF23, POU4F1, CFAP157, NSG2, TMEM232, STING1, RP11-536C10.1, MTREX, UQCRHL, MRPS17P1, RPS23P10, SNRPCP8, RP11-317G22.2, RTN4RL2, CTD-3035D6.1, DZIP1L, BBOF1, IFT38, RP11-200A13.2, THUMPD2, EGR2, CREBZF, H2BC27P, DUTP8, SLC9C2,
ZNF736P9Y, PCDHB19P, RPS3AP47, C8orf76, NMD3P1, SLC27A2, PIERCE2, RPS27P29, ODAD2, MAPK1IP1L, YTHDF2P1, TMED11P, SLC2A10, TLE1P1, CFAP43, TTLL6, RPL22P22, RP11-40B20.1, RGPD2, CIMIP1, LRRC23, TTC34, NEK10, C8orf74, CIMIP2A,
RP11-255B23.1, RP11-264F23.1, ECT2L, CFAP65, RPL35AP35, SELPLG, NPHP1, TESK2, RP11-463O9.1, ADRA2C, RP11-254G11.1, RP11-314A20.1, TAS2R18P, NTAN1P2, CBX3P2, CELA3B, SPATA3, RP11-15E18.5, BEND5, PSMA2P3, SPACA1, RP11-747I9.1, RARS2, FAM161B, TEX264,
COG7, PHB1P19, EFCAB6, RPL24P2, RP11-709A23.2, CDC42EP5, TUBGCP3, HSD11B1L, CGREF1, HSPA1L, FAM209A, C11orf16, MAPK15, CFHR1, CCDC190, RPL21P123, UBE2V2, MAP9, RNASE4, RP11-51O6.1, CFAP57, PTPRA, CDK16, RGS9, GOLGA8H,
RPS20P35, SON, SLC35E4, BTF3P7, PTGES3L-AARSD1, MS4A8, CTD-2015H6.2, PRSS53, CST6, TMEM151B, ANO7L1, AGXT, AK7, OTUD1, AP000721.4, TAF1C, WASF3, TESMIN, CLDN9, ANKK1, SLC7A2, DCAF4, SEPSECS, DCAF5, OR10AE1P,
HMGB1P5, FAM228A, CCL22, TMEM59, NOX3, NME7, AC009967.3, EIF2S3B, MTCO3P13, ANKDD1B, SUPT7L, RMDN3, TBC1D19, RPL3P3, ITPRIPL1, STEAP1B, OR1AB1P, RABIF, DYNC2I1, SAXO5, BCKDK, VWA3A, HNF1B, METTL27, EFCAB13
